autosomal dominant nonsyndromic deafness 21
Rattus norvegicus, Rat Genome Database disease ontology annotations

An autosomal dominant nonsyndromic deafness that has material basis in variation in the chromosome region 6p24.1-p22.3.

Identifier: DOID:0110551
Synonyms: autosomal dominant deafness 21; autosomal dominant nonsyndromic hearing loss 21; DFNA21
Parent terms: is a autosomal dominant nonsyndromic deafness
Evidence codes: ISO sequence orthology

Genes annotated directly (1):
- Ripor2 (RHO family interacting cell polarization regulator 2): ISO from CTD; ISO from OMIM; ISO from ClinVar PMID:25741868
